# adult cholinergic neuron

Organism: Drosophila melanogaster
Source: Alliance of Genome Resources curated wild-type expression

Any cholinergic neuron of the adult.

Genes expressed here (2):
- AstC-R2 (Allatostatin C receptor 2): (adult stage, in situ reporter) PMID:35176227
- ChAT (Choline acetyltransferase): (adult stage, in situ reporter) PMID:39358520; (adult stage, in situ reporter) PMID:36692370

Further genes annotated to more specific terms (185):
t, DIP-zeta, fz3, Rdl, Spred, AstC, Dhc93AB, sca, dnc, DAT, fra, aos, mGluR, vvl, DIP-gamma, cyc, brp, rho, sNPF, DIP-alpha, waw, AstA, Met, Cpn, Rh3,
VGlut, melt, lncRNA:let7C, S, CG2162, kra, Trpgamma, Trl, Oseg5, hth, Rh5, run, seq, bun, Tab2, aus, hmw, nAChRalpha2, HisCl1, sens, SoxN, Fmr1, Piezo, sina, cdi,
l(2)Mai179, neur, fru, sktl, DIP-epsilon, nAChRalpha4, toy, nan, Pdfr, chp, nAChRalpha1, Delta, yuri, Src64B, tous, Gr28b, 5-HT1A, Rh4, ap, ITP, ph-p, ct, Mcm2, Appl, Octbeta1R,
Atpalpha, Sxl, wts, dpr1, Rcd-1r, amn, Tdc2, mir-let7, gogo, Rgk1, Sox102F, DIP-beta, Zmynd10, Ih, IP3K2, NetB, nAChRalpha7, elav, Dll, klg, ato, Ten-a, Rh7, Actbeta, Tlk,
norpA, CG14160, Mef2, Dnaaf6, DAAM, caps, ro, alpha-Man-Ia, Dnai2, cry, bif, CG44774, nocte, Vsx1, Klp68D, acj6, mir-210, tim, TrpA1, CG42458, grn, pros, dsx, Rh2, Ir25a,
PlexA, NPF, tup, Dnaaf4, ey, Dnah3, nAChRalpha5, FMRFa, sdk, VAChT, dac, robo3, da, Cds, Ten-m, DIP-theta, upd1, Chi, sick, tilB, Bgb, nAChRalpha3, Clk, ara, Wnt4,
Rh6, CG9313, GluClalpha, Bx, Root, nAChRbeta1, iav, bsh, uzip, sosie, dome, pain, tap, stan, Fas2, gcm, Ugt36D1, zfh2, dbr, mbl, Calx, scb, salm, nAChRbeta2, per,
Oamb, crp, boss, SLC22A, oc, DIP-eta, ort, Eaat2, Ubr3, nompC

Identifier: FBbt:00058205
Parent terms: is a cholinergic neuron; is a adult neuron
Child terms with annotated genes: lamina monopolar neuron L2 (9); lamina monopolar neuron L4 (12); lamina monopolar neuron L5 (4); T2 neuron (2); T4 neuron (8); T5 neuron (9); distal medullary amacrine neuron Dm2 (1); medulla intrinsic neuron Mi1 (7); medulla intrinsic neuron Mi2 (1); medulla intrinsic neuron Mi7 (1); medulla intrinsic neuron Mi11 (2); transmedullary neuron Tm1 (4); transmedullary neuron Tm2 (12); transmedullary neuron Tm3 (8); transmedullary neuron Tm4 (6); transmedullary neuron Tm7 (2); transmedullary neuron Tm8 (2); transmedullary neuron Tm9 (13); transmedullary neuron Tm11 (2); transmedullary neuron Tm12 (2); transmedullary neuron Tm15 (1); transmedullary neuron Tm20 (11); transmedullary neuron Tm22 (1); transmedullary neuron Tm24 (2); transmedullary Y neuron TmY2 (2); transmedullary Y neuron TmY3 (3); transmedullary Y neuron TmY4 (1); transmedullary Y neuron TmY5 (2); transmedullary Y neuron TmY8 (2); transmedullary Y neuron TmY9 (4); transmedullary Y neuron TmY10 (6); transmedullary Y neuron TmY11 (2); medulla tangential neuron Mt4 (1); medulla tangential neuron Mt10 (1); lobula columnar neuron LC1 (1); lobula columnar neuron LC2 (1); lobula columnar neuron LC4 (3); lobula columnar neuron LC6 (1); translobula plate neuron Tlp2 (1); photoreceptor cell R8 (58); eyelet photoreceptor cell (11); cholinergic local interneuron of the adult antennal lobe (3); adult LP neuron (8); adult Pdf negative s-LNv neuron (10); adult antennal lobe projection neuron VA6 adPN (1); adult antennal lobe projection neuron VA7l adPN (1); adult antennal lobe projection neuron VL2p adPN (1); adult antennal lobe projection neuron VM1 lPN (1); adult antennal lobe projection neuron VM7v adPN (1); adult antennal lobe projection neuron DP1l adPN (1); adult antennal lobe projection neuron DC3 adPN (1); adult doublesex pC1 (female) neuron (1); adult doublesex pCd (male) neuron (4); descending neuron of the posterior brain DNp02 (2); descending neuron of the posterior brain DNp05 (1); descending neuron of the posterior brain DNp06 (1); descending neuron of the posterior brain DNp18 (1); mechanosensory neuron of femoral chordotonal organ (6); adult doublesex TN1A (male) neuron (2); adult doublesex TN1C (male) neuron (1)
